Organism: Homo sapiens
Source: Enrichr library PFOCR Pathways 2023
Set type: genes read from a pathway figure of a published paper
Resource: https://pfocr.wikipathways.org/

Genes (20):
GM10499, GM8909, H2-BL, H2-D1, H2-K1, H2-M3, H2-Q1, H2-Q10, H2-Q2, H2-Q4, H2-Q6, H2-Q7, HLA-A, HLA-C, HLA-G, NEDD4, PSMD12, PSMD3, PSME3, PSME4

Set: PMC2148057 F8
Study: PMC2148057
